Organism: Homo sapiens
Source: DSigDB
Evidence: text mining of abstracts

Genes named with it (13):
- TYMS (thymidylate synthetase): PMID 21657202, 23717468, 20531375, 20091088, 24690527, 20199587
- TNF (tumor necrosis factor): PMID 21312055, 19895917, 24488127, 20347815, 24774438, 24774438
- PCNA (proliferating cell nuclear antigen): PMID 20175709, 20605606, 21430077, 20040776, 20654058
- CASP3 (caspase 3): PMID 20620329, 20003911, 20529574, 21054589, 20040776, 22274870
- DNTT (DNA nucleotidylexotransferase): PMID 21955632, 24187870, 21054589, 22002996, 23370685, 23370685
- ERBIN (erbb2 interacting protein): PMID 22215544, 21451581, 24448160, 22274133, 21794876, 20585803
- APOBEC3B (apolipoprotein B mRNA editing enzyme catalytic subunit 3B): PMID 22198384, 21295009, 23140944, 24209594, 24209594, 20035876
- HMOX1 (heme oxygenase 1): PMID 23358145, 23890403, 23890403, 21593686, 21593686
- IL6 (interleukin 6): PMID 24415767, 21430077, 24488127, 20347815, 21332343
- DUT (deoxyuridine triphosphatase): PMID 23916149, 20823546, 21454646, 21600680, 21600680, 22049550
- LCN1 (lipocalin 1): PMID 22215544, 21451581, 23410918, 20151198, 20596627, 24448160
- TP53 (tumor protein p53): PMID 20014310, 20014310, 20855643, 23229348, 24189031, 23840116
- BCL2 (BCL2 apoptosis regulator): PMID 21104343, 22274870, 19895917, 19962976, 24774438, 21332343

Compound: 2'-DEOXYURIDINE
